Organism: Homo sapiens
Source: miEAA, NPInter mature

microRNAs (1):
- hsa-miR-324-3p

microRNA set: KCNG1
